microRNA set: CEP44
Species: Homo sapiens
Database: miEAA, miRTarBase mature

microRNAs (3):
hsa-miR-193b-3p, hsa-miR-331-3p, hsa-miR-375-3p
